# hsa-miR-3164

Organism: Homo sapiens
Source: Harmonizome dataset TargetScan Predicted Nonconserved microRNA Targets
Set type: microRNA
Association: target gene-microRNA associations predicted using nonconserved miRNA seed sequences
Measurement: association by computational motif search

Genes (363):
REP15, C4orf33, COL5A2, GRAMD1C, SMIM9, CISD1, KIF3A, PKHD1, TXNDC16, BLTP1, HSD17B13, LINC02915, MAPK13, GBA3, PDLIM5, POLDIP2, TIAM2, INPP4A, ZNF559, ZNF28, SLFN5, TCF24, ZNF648, BIRC6, DST,
TMED4, PLEKHG7, SRI, PEX11A, MTRR, SLC13A2, LRRTM3, AGTR1, C7orf57, SIPA1L2, KDM4C, MAGI1, KLHL14, XDH, VPS13C, NT5E, SRD5A2, SLC16A10, NUDT13, CRYZL1, EPRS1, AVPR1A, ZNF503, ACSL4, PRKAA1,
SIRT5, PIGY, OVOL1, ANGPTL3, ZNF879, MTCL1, DEFB118, ALG9, KRTAP2-1, ZDHHC2, TM4SF4, ZNF677, BPGM, CCN4, AOPEP, LAMC1, ALDH18A1, TRIM36, CLCN5, DNALI1, PARPBP, PSME4, TXNL4A, COMMD3-BMI1, DLD,
PARVG, BMI1, SLC49A4, GUCY1A1, PGRMC2, GALR1, MID1, NPHS2, NT5C2, CEP15, SOCS5, PADI4, WWC1, ZBBX, TICAM2, RDH10, EIF3H, PLP2, CMBL, KCTD1, NAA40, FST, ZNF880, RNF125, PAWR,
MLLT11, DDX3Y, TMPRSS11B, TMEM65, ZER1, CYS1, WEE2, THAP1, TMED7-TICAM2, SNX24, MRPL44, RACGAP1, SBDS, OPN1MW, KCNA5, LSM1, TRIM38, GCSAM, CNPY1, GNPDA2, PARP12, GBX2, ZSCAN22, CACNG3, TASOR,
SSPN, FOXK2, HIRA, GEN1, TMEM220, SYNPR, PLP1, USP12, PLA2G5, SEPSECS, ARSJ, NAALADL2, SP100, HHEX, APOF, PARK7, NME7, C1orf116, TMEM248, GGH, MARCHF1, NUDT16, STX2, CCDC117, BAAT,
PI4KB, RHO, BTBD6, LYRM4, GUF1, ZNF25, SLC9A2, MARS1, NINL, ARRDC4, C9orf72, RBM44, SNX4, TFPI2, DPPA2, FMNL2, PAFAH2, SHFL, CAMSAP1, SLITRK3, MAP4K3, NRG4, HS6ST2, GOLT1B, WIF1,
DNAJA4, NANP, ALKBH7, MED21, IFIT2, GALNT9, NHLRC1, TLR8, CLN8, PLEKHA5, MMP13, A1CF, TRIM74, TRIM73, TXNL1, AMDHD1, ZNF845, RPS6KA5, GNL3L, CEP120, SMURF2, RBM11, CRKL, GORASP1, FOXF2,
ZNF510, LPIN1, SRGAP2, LSS, PBX1, PPP2R2C, PNMA8B, JAK1, AGAP7P, YJU2, HOPX, WEE1, ZNF148, FPR3, DENND1B, FOXD4L1, ATF3, SNX14, FKBP7, RAD18, PLA2G12A, ASB5, PPIP5K2, TMTC2, AGAP11,
NTS, AGAP4, IL2RA, IFT54, ATP10D, AGAP6, CDC14A, NTM, MTARC1, NPEPL1, PCSK5, SPOCK1, DSC2, IGSF6, SLC10A1, ILDR1, CFAP44, YTHDF1, AGAP5, ZNF81, ZDHHC15, HNRNPLL, PDCD1LG2, SIT1, ZC3H14,
PPRC1, ARID5B, CR1, ITPRIPL2, NOTCH2NLA, COCH, CALHM4, PPP4R3B, DBF4B, CLPSL2, CD84, SRGAP1, PRAM1, ANLN, CCDC69, ARHGEF38, ABTB3, ROBO2, FOXD4, RBMX, PPP4R4, APH1B, RFX6, CHD2, TMTC3,
LY6H, ZNF501, ZNF440, SFTPA1, SIGLEC10, FAIM, BTNL3, HMGN1, CEMIP, SFTPA2, ZNF704, TSPAN12, ATP2B3, PLEKHA8, CLN6, GTPBP10, C15orf40, SLC35A5, ZNF444, LRRC19, PABPC1L2A, CLU, PTPRB, IL1RAP, SERINC1,
FIGNL1, ZNF665, ARHGAP36, ADCK1, FAM86C1P, KLHL3, SIN3B, AADACL3, RPL15, MAB21L2, ABCA6, TNS3, GAPT, CCDC137, MEAF6, NR4A2, ITGA1, ZNF492, TBC1D12, MFAP3L, SCN1A, MPP4, TJP2, MIF4GD, RBM7,
ANKRD55, MTERF4, ERMP1, SLC23A1, TSEN34, GABRG1, MFN1, FAM221B, ZNF211, BLK, PTBP1, RNF128, PPP1R10, ADGRA2, CLIC4, TUBB, THAP5, S1PR3, ADH5, TMEM43, GRHL1, AGL, SCN7A, VPS37C, BSG,
C9orf152, SLC4A8, RASGRP1, FOXD4L6, FOXD4L3, TYRO3, CD99L2, SPHKAP, MYBL1, FOXL1, SLC3A2, DTD2, DAZAP1

Link: http://www.targetscan.org/cgi-bin/targetscan/vert_70/targetscan.cgi?mirg=hsa-miR-3164
